# parathyroid gland development (GO:0060017)

Organism: Mus musculus
Source: miEAA, GO Annotations indirect mature

microRNAs (25):
mmu-let-7b-5p mmu-miR-10a-5p mmu-miR-10b-5p mmu-miR-122-5p mmu-miR-126a-5p mmu-miR-140-5p mmu-miR-149-5p mmu-miR-15a-5p mmu-miR-182-5p mmu-miR-1894-5p mmu-miR-1953 mmu-miR-297a-5p mmu-miR-298-5p mmu-miR-301b-3p mmu-miR-3057-3p mmu-miR-3062-5p mmu-miR-3082-5p mmu-miR-3090-3p mmu-miR-3100-5p mmu-miR-340-5p mmu-miR-384-3p mmu-miR-425-5p mmu-miR-450b-3p mmu-miR-5113 mmu-miR-541-5p
